Organism: Aspergillus nidulans FGSC A4
Source: Gene Ontology annotations
Aspect: biological process
Evidence codes: IBA biological aspect of ancestor; IEA electronic annotation

Genes annotated directly (1):
- cdcA (phosphoprotein phosphatase CDC14): involved in, IBA; IEA

Further genes annotated to more specific terms (4):
- ANIA_06288 (protein mobA)
- ANIA_07206 (Ras family GTPase TEM1)
- ANIA_08751 (serine/threonine-protein kinase sidB)
- bimG

GO term: positive regulation of cytokinesis
Any process that activates or increases the frequency, rate or extent of the division of the cytoplasm of a cell, and its separation into two daughter cells.
Identifier: GO:0032467
Synonyms: up regulation of cytokinesis; up-regulation of cytokinesis; upregulation of cytokinesis
Parent terms: is a regulation of cytokinesis; is a positive regulation of cell division; is a positive regulation of cell cycle process
Regulates: positively regulates cytokinesis
Child terms with annotated genes: positive regulation of mitotic cytokinesis (5); positive regulation of cytokinesis, actomyosin contractile ring assembly (3)
